calcinosis
Mus musculus, Alliance of Genome Resources disease annotations

A calcium metabolism disease that is the result of the formation of calcium deposits in any soft tissue.

Identifier: DOID:182
Synonyms: calcinoses; Microcalcification; Microcalcifications; Microcalcinoses; Microcalcinosis; pathologically calcified structure
Parent terms: is a calcium metabolism disease
Child terms with annotated genes: CREST syndrome (2); basal ganglia calcification (18); hyperphosphatemic familial tumoral calcinosis (4); hereditary arterial and articular multiple calcification syndrome (11); Greenberg dysplasia (1); pulmonary alveolar microlithiasis (1); nephrocalcinosis (9); diffuse idiopathic skeletal hyperostosis (1); Pseudo-TORCH Syndrome (1); Calcification of Aortic Valve (3); Vascular Calcification (2)
Evidence codes: IEA electronic annotation

Associated genes (27):
- Ager (advanced glycosylation end product-specific receptor): marker via orthology, IEA based on AGER (Hsa)
- Akp3 (alkaline phosphatase 3, intestine, not Mn requiring): implicated via orthology, IEA based on PHO8 (Sce)
- Alpi (alkaline phosphatase, intestinal): implicated via orthology, IEA based on PHO8 (Sce)
- Alpl (alkaline phosphatase, liver/bone/kidney): implicated via orthology, IEA based on PHO8 (Sce)
- Alppl2 (alkaline phosphatase, placental-like 2): implicated via orthology, IEA based on PHO8 (Sce)
- Bglap (bone gamma carboxyglutamate protein): marker via orthology, IEA based on BGLAP (Hsa)
- Bglap2 (bone gamma-carboxyglutamate protein 2): marker via orthology, IEA based on BGLAP (Hsa)
- Bglap3 (bone gamma-carboxyglutamate protein 3): marker via orthology, IEA based on BGLAP (Hsa)
- Bmp4 (bone morphogenetic protein 4): marker via orthology, IEA based on BMP4 (Hsa)
- Cd40 (CD40 antigen): marker via orthology, IEA based on CD40 (Hsa)
- Cd40lg (CD40 ligand): marker via orthology, IEA based on CD40LG (Hsa)
- Ctnnb1 (catenin beta 1): marker via orthology, IEA based on CTNNB1 (Hsa)
- Enpp1 (ectonucleotide pyrophosphatase/phosphodiesterase 1): implicated via orthology, IEA based on ENPP1 (Hsa)
- Erbb2 (erb-b2 receptor tyrosine kinase 2): marker via orthology, IEA based on ERBB2 (Hsa)
- Fgf23 (fibroblast growth factor 23): marker via orthology, IEA based on Fgf23 (Rno)
- Gpx1 (glutathione peroxidase 1): implicated via orthology, IEA based on GPX1 (Hsa)
- Gpx3 (glutathione peroxidase 3): marker via orthology, IEA based on Gpx3 (Rno)
- Mgp (matrix Gla protein): implicated via orthology, IEA based on MGP (Hsa)
- Mthfr (methylenetetrahydrofolate reductase): implicated via orthology, IEA based on MTHFR (Hsa)
- Pla2g7 (phospholipase A2, group VII (platelet-activating factor acetylhydrolase, plasma)): implicated via orthology, IEA based on PLA2G7 (Hsa)
- Pth (parathyroid hormone): marker via orthology, IEA based on Pth (Rno) | implicated via orthology, IEA based on Pth (Rno)
- Runx2 (runt related transcription factor 2): marker via orthology, IEA based on Runx2 (Rno)
- Smarca4 (SWI/SNF related, matrix associated, actin dependent regulator of chromatin, subfamily a, member 4): marker via orthology, IEA based on Smarca4 (Rno)
- Sparc (secreted acidic cysteine rich glycoprotein): marker via orthology, IEA based on SPARC (Hsa)
- Spink1 (serine peptidase inhibitor, Kazal type 1): implicated via orthology, IEA based on SPINK1 (Hsa)
- Spp1 (secreted phosphoprotein 1): marker via orthology, IEA based on SPP1 (Hsa), Spp1 (Rno)
- Tagln (transgelin): marker via orthology, IEA based on Tagln (Rno)

Further genes annotated to more specific terms (47):
- Pik3r1 (phosphoinositide-3-kinase regulatory subunit 1)
- Sod2 (superoxide dismutase 2, mitochondrial)
- Rrp12 (ribosomal RNA processing 12 homolog)
- Galnt3 (polypeptide N-acetylgalactosaminyltransferase 3)
- Tnfrsf11b (tumor necrosis factor receptor superfamily, member 11b (osteoprotegerin))
- Trex1 (three prime repair exonuclease 1)
- Il6 (interleukin 6)
- Phactr1 (phosphatase and actin regulator 1)
- Gsn (gelsolin)
- Rnaseh2a (ribonuclease H2, large subunit)
- Ammecr1 (AMMECR nuclear protein 1)
- Kl (klotho)
- Adar (adenosine deaminase, RNA-specific)
- Cenpc1 (centromere protein C1)
- Pdgfrb (platelet derived growth factor receptor, beta polypeptide)
- Brd4 (bromodomain containing 4)
- Ifih1 (interferon induced with helicase C domain 1)
- Nt5e (5' nucleotidase, ecto)
- Sod1 (superoxide dismutase 1, soluble)
- Notch1 (notch 1)
- Samhd1 (SAM domain and HD domain, 1)
- Naa60 (N(alpha)-acetyltransferase 60, NatF catalytic subunit)
- Fbn1 (fibrillin 1)
- Fam20a (FAM20A, golgi associated secretory pathway pseudokinase)
- Jam2 (junction adhesion molecule 2)
- Clcn4 (chloride channel, voltage-sensitive 4)
- Polg2 (polymerase (DNA directed), gamma 2, accessory subunit)
- Isg15 (ISG15 ubiquitin-like modifier)
- Cmpk2 (cytidine/uridine monophosphate kinase 2)
- Lsm11 (U7 snRNP-specific Sm-like protein LSM11)
- Slc20a2 (solute carrier family 20, member 2)
- Slc29a1 (solute carrier family 29 (nucleoside transporters), member 1)
- Pdgfb (platelet derived growth factor subunit B)
- Clcn3 (chloride channel, voltage-sensitive 3)
- Clcn5 (chloride channel, voltage-sensitive 5)
- Rnaseh2c (ribonuclease H2, subunit C)
- Rnaseh2b (ribonuclease H2, subunit B)
- Myorg (myogenesis regulating glycosidase (putative))
- Ocln (occludin)
- Atp5f1d (ATP synthase F1 subunit delta)
- Lbr (lamin B receptor)
- Vkorc1 (vitamin K epoxide reductase complex, subunit 1)
- Golgb1 (golgin B1)
- Xpr1 (xenotropic and polytropic retrovirus receptor 1)
- Abcc6 (ATP-binding cassette, sub-family C member 6)
- Agt (angiotensinogen)
- Slc34a2 (solute carrier family 34 (sodium phosphate), member 2)
